# Formation of editosomes by ADAR proteins

Organism: Rattus norvegicus
Source: Reactome, Enrichment Map gene sets
Note: members projected from human orthologs

Genes (2):
Adar, Adarb1

Identifier: R-RNO-77042.1
